Gene list: protein localization to plasma membrane (GO:0072659)
Species: Drosophila melanogaster
Database: FlyEnrichr library GO Biological Process GeneRIF
Set type: genes linked to the term through PubMed papers that mention both

Genes (15):
- cno (canoe)
- gcl (germ cell-less)
- aPKC (atypical protein kinase C)
- pk (prickle)
- arm (armadillo)
- mira (miranda)
- pon (partner of numb)
- shg (shotgun)
- numb (numb)
- tor (torso)
- Rap1 (Rap1 GTPase)
- nmo (nemo)
- fra (frazzled)
- Ca-alpha1D (Ca[2+]-channel protein alpha[[1]] subunit D)
- Cul3 (Cullin 3)
